GO0042645 mitochondrial nucleoid
Mus musculus, miEAA, miRWalk GO mature

microRNAs (5):
mmu-miR-124-3p, mmu-miR-15a-5p, mmu-miR-324-3p, mmu-miR-501-3p, mmu-miR-9-5p
